Organism: Danio rerio
Source: FishEnrichr library Phenotype GeneRIF Predicted zscore
Set type: genes predicted for the term from their co-expression with genes already linked to it

Genes (112):
- apela (apelin receptor early endogenous ligand)
- tdgf1 (teratocarcinoma-derived growth factor 1)
- ctcf (CCCTC-binding factor (zinc finger protein))
- cdh1 (cadherin 1, type 1, E-cadherin (epithelial))
- prmt6 (protein arginine methyltransferase 6)
- fdx1 (ferredoxin 1)
- st14a (ST14 transmembrane serine protease matriptase a)
- pak4 (p21 protein (Cdc42/Rac)-activated kinase 4)
- ncaph (non-SMC condensin I complex, subunit H)
- dkc1 (dyskerin pseudouridine synthase 1)
- pou5f3 (POU domain, class 5, transcription factor 3)
- fzd7b (frizzled class receptor 7b)
- dock1 (dedicator of cytokinesis 1)
- sox3 (SRY-box transcription factor 3)
- rrm2 (ribonucleotide reductase M2 polypeptide)
- vangl2 (VANGL planar cell polarity protein 2)
- racgap1 (Rac GTPase activating protein 1)
- tp53 (tumor protein p53)
- cyp11a1.1 (cytochrome P450 family 11 subfamily A member 1, tandem duplicate 1)
- tbx16 (T-box transcription factor 16)
- epb41l5 (erythrocyte membrane protein band 4.1 like 5)
- elavl1a (ELAV like RNA binding protein 1a)
- tmprss4a (transmembrane serine protease 4a)
- uhrf1 (ubiquitin-like with PHD and ring finger domains 1)
- mapk14a (mitogen-activated protein kinase 14a)
- tjp3 (tight junction protein 3)
- chd7 (chromodomain helicase DNA binding protein 7)
- cdc6 (cell division cycle 6 homolog (S. cerevisiae))
- ctbp1 (C-terminal binding protein 1)
- snai1a (snail family zinc finger 1a)
- pnn (pinin, desmosome associated protein)
- porcnl (porcupine O-acyltransferase like)
- cdt1 (chromatin licensing and DNA replication factor 1)
- dhx16 (DEAH-box helicase 16)
- ccnd1 (cyclin D1)
- sall4 (spalt-like transcription factor 4)
- sox11b (SRY-box transcription factor 11b)
- cxcr4a (C-X-C motif chemokine receptor 4a)
- akap12b (A-kinase anchoring protein 12b)
- acvr2ba (activin A receptor type 2Ba)
- elovl7b (ELOVL fatty acid elongase 7b)
- smad5 (SMAD family member 5)
- rad21a (RAD21 cohesin complex component a)
- aspm (assembly factor for spindle microtubules)
- ndrg1b (N-myc downstream regulated 1b)
- hdac1 (histone deacetylase 1)
- stm (starmaker)
- has2 (hyaluronan synthase 2)
- smarca4a (SWI/SNF related BAF chromatin remodeling complex subunit ATPase 4a)
- id1 (inhibitor of DNA binding 1, HLH protein)
- znf574 (zinc finger protein 574)
- bmp7a (bone morphogenetic protein 7a)
- nipblb (NIPBL cohesin loading factor b)
- grhl3 (grainyhead like transcription factor 3)
- mtrex (Mtr4 exosome RNA helicase)
- dtl (denticleless E3 ubiquitin protein ligase adapter)
- elovl4b (ELOVL fatty acid elongase 4b)
- vrtn (vertebrae development associated)
- gdf3 (growth differentiation factor 3)
- pnrc2 (proline-rich nuclear receptor coactivator 2)
- galnt3 (UDP-N-acetyl-alpha-D-galactosamine:polypeptide N-acetylgalactosaminyltransferase 3 (GalNAc-T3))
- axin1 (axin 1)
- sae1 (SUMO1 activating enzyme subunit 1)
- rbmx (RNA binding motif protein X-linked)
- brd2a (bromodomain containing 2a)
- nanog (nanog homeobox)
- vgll4l (vestigial like 4 like)
- her7 (hairy and enhancer of split related-7)
- ssrp1a (structure specific recognition protein 1a)
- cdc25b (cell division cycle 25B)
- her5 (hairy-related 5)
- ttk (ttk protein kinase)
- fbl (fibrillarin rRNA 2'-O-methyltransferase)
- atp2b1a (ATPase plasma membrane Ca2+ transporting 1a)
- rarab (retinoic acid receptor, alpha b)
- vox (ventral homeobox)
- ddx39ab (DExD-box helicase 39Ab)
- dvl2 (dishevelled segment polarity protein 2)
- desi2 (desumoylating isopeptidase 2)
- epcam (epithelial cell adhesion molecule)
- cnot8 (CCR4-NOT transcription complex, subunit 8)
- mych (myelocytomatosis oncogene homolog)
- caprin2 (caprin family member 2)
- cyp26a1 (cytochrome P450 family 26 subfamily A member 1)
- aurka (aurora kinase A)
- ncapd2 (non-SMC condensin I complex, subunit D2)
- snu13b (SNU13 homolog, small nuclear ribonucleoprotein b (U4/U6.U5))
- tbp (TATA box binding protein)
- esco2 (establishment of sister chromatid cohesion N-acetyltransferase 2)
- sass6 (SAS-6 centriolar assembly protein)
- ddx27 (DEAD-box helicase 27)
- tnpo2a (transportin 2a)
- nucleolin (nucleolin multifunctional protein)
- ezh2 (enhancer of zeste 2 polycomb repressive complex 2 subunit)
- gna13b (G protein subunit alpha 13b)
- ctnna1 (catenin alpha 1)
- slc43a1a (solute carrier family 43 member 1a)
- sp1 (sp1 transcription factor)
- med27 (mediator complex subunit 27)
- asb11 (ankyrin repeat and SOCS box containing 11)
- smarcc1a (SWI/SNF related BAF chromatin remodeling complex subunit C1a)
- ctnnb2 (catenin, beta 2)
- pwp2h (PWP2 small subunit processome component)
- etv4 (ETS variant transcription factor 4)
- snw1 (SNW domain containing 1)
- gspt1l (G1 to S phase transition 1, like)
- kif5ba (kinesin family member 5B, a)
- irag2 (inositol 1,4,5-triphosphate receptor associated 2)
- med24 (mediator complex subunit 24)
- ror2 (receptor tyrosine kinase-like orphan receptor 2)
- hcfc1a (host cell factor C1a)
- ninl (ninein-like)

Gene list: Schwann cell migration
